GO term: autophagosome-lysosome fusion
Species: Gallus gallus
Database: Gene Ontology annotations
Description: The process in which autophagosomes, double-membraned vesicles containing cytoplasmic material, fuse with a vacuole (yeast) or lysosome (e.g. mammals and insects). In the case of yeast, inner membrane-bounded structures (autophagic bodies) appear in the vacuole. Fusion provides an acidic environment and digestive function to the interior of the autophagosome.
Identifier: GO:0061909
Synonyms: autophagosome-vacuole fusion
Parent terms: is a vesicle fusion; part of macroautophagy
Aspect: biological process
Evidence codes: IBA biological aspect of ancestor; IEA electronic annotation; ISS sequence or structural similarity

Genes annotated directly (7):
- TOM1 (target of myb1 membrane trafficking protein): involved in, ISS; IEA
- EPG5 (ectopic P-granules autophagy protein 5 homolog): involved in, IBA
- RAB2A (RAB2A, member RAS oncogene family): involved in, ISS
- YKT6 (YKT6 v-SNARE homolog (S. cerevisiae)): involved in, IBA
- ATP13A2 (ATPase 13A2): involved in, IBA; IEA
- RUBCNL (rubicon like autophagy enhancer): involved in, IBA; IEA
- PIP4K2A (phosphatidylinositol-5-phosphate 4-kinase type 2 alpha): involved in, IEA; ISS

Genes annotated directly: involved in, IEA (7):
C9orf72, RAB39A, STX17, VPS16, VPS18, VPS33A, VPS41
